# TG(22:5(4Z,7Z,10Z,13Z,16Z)/18:2(9Z,12Z)/20:5(5Z,8Z,11Z,14Z,17Z))

Organism: Homo sapiens
Source: Harmonizome dataset HMDB Metabolites of Enzymes
Set type: metabolite
Association: protein-metabolite associations by manual literature curation
Measurement: association by literature curation

Genes (34):
- APOA1 (apolipoprotein A1)
- APOA4 (apolipoprotein A4)
- APOA5 (apolipoprotein A5)
- APOB (apolipoprotein B)
- APOC3 (apolipoprotein C3)
- APOE (apolipoprotein E)
- CD36 (CD36 molecule (CD36 blood group))
- CEL (carboxyl ester lipase)
- CES1 (carboxylesterase 1)
- CETP (cholesteryl ester transfer protein)
- CPT1A (carnitine palmitoyltransferase 1A)
- CPT1B (carnitine palmitoyltransferase 1B)
- CPT2 (carnitine palmitoyltransferase 2)
- DGAT1 (diacylglycerol O-acyltransferase 1)
- DGAT2 (diacylglycerol O-acyltransferase 2)
- LIPA (lipase A, lysosomal acid type)
- LIPC (lipase C, hepatic type)
- LIPE (lipase E, hormone sensitive type)
- LIPF (lipase F, gastric type)
- LIPG (lipase G, endothelial type)
- LPL (lipoprotein lipase)
- MGLL (monoglyceride lipase)
- MOGAT1 (monoacylglycerol O-acyltransferase 1)
- MOGAT2 (monoacylglycerol O-acyltransferase 2)
- MOGAT3 (monoacylglycerol O-acyltransferase 3)
- MTTP (microsomal triglyceride transfer protein)
- P4HB (prolyl 4-hydroxylase subunit beta)
- PLB1 (phospholipase B1)
- PNLIP (pancreatic lipase)
- PNLIPRP1 (pancreatic lipase related protein 1)
- PNLIPRP2 (pancreatic lipase related protein 2 (gene/pseudogene))
- PNPLA3 (patatin like domain 3, 1-acylglycerol-3-phosphate O-acyltransferase)
- PNPLA4 (patatin like domain 4, phospholipase and triacylglycerol lipase)
- SLC27A1 (solute carrier family 27 member 1)

Link: http://www.hmdb.ca/metabolites/HMDB55033
